Mitochondrial nucleoid associated proteins
Homo sapiens, HGNC gene groups

References: PMID:28680532, PMID:37676315, PMID:37401363.

Identifier: HGNC group 2290
Child terms with annotated genes: Mitochondrial transcription initiation complex subunits (3)

Members (15):
ATAD3A ATAD3B ATAD3C CLPX HSPD1 LONP1 LRPPRC MTERF1 MTNAP1 PHB1 PHB2 SSBP1 TOP1MT TWNK UQCC2

Further genes annotated to more specific terms (3):
TFAM, POLRMT, TFB2M
